Organism: Homo sapiens
Source: KEA3, mentha library
Content: binding partners from mentha

Interacting proteins (58):
PRKDC PPP3CC PSMD1 SPICE1 PPP1CC AKT1 SAMHD1 ARSG AR CRYBG1 HDAC6 NBR1 MYC RCAN2 BICD1 PRKCD VTA1 DEAF1 PPP1R2 MAP3K11 AKAP9 MAPT CREB1 CTNNA1 FAM193B
MDN1 RCAN1 FOXM1 EBNA1BP2 FCGR2B PKM HSP90AB1 GLI3 PRKCG PPP1CB ARHGEF11 HSP90AA1 ZDHHC17 YWHAG POLR3B AXIN1 SPG21 PRKCB SRBD1 GSKIP BCL2L1 KRABD3 FRAT1 AXIN2 CTNNB1
PPP1CA RAE1 TRAK2 PRKACA PRKCH PRKCA FBXO42 RICTOR

Kinase: GSK3A (glycogen synthase kinase 3 alpha)
